Organism: Homo sapiens
Source: miEAA, GO Annotations indirect mature

microRNAs (10):
- hsa-miR-1-3p
- hsa-miR-101-3p
- hsa-miR-155-5p
- hsa-miR-15a-5p
- hsa-miR-16-5p
- hsa-miR-183-5p
- hsa-miR-21-5p
- hsa-miR-3163
- hsa-miR-335-5p
- hsa-miR-34a-5p

microRNA set: B cell mediated immunity (GO:0019724)
